# regulation of transcription, DNA-templated (GO:0006355)

Organism: Danio rerio
Source: FishEnrichr library GO Biological Process 2018
Set type: genes annotated to a Gene Ontology biological process

Genes (51):
- apbb1 (amyloid beta precursor protein binding family B member 1)
- apbb3 (amyloid beta precursor protein binding family B member 3)
- atf3 (activating transcription factor 3)
- dhx33 (DEAH-box helicase 33)
- ehf (ets homologous factor)
- elk1 (ETS transcription factor ELK1)
- elk3 (ETS transcription factor ELK3)
- elk4 (ETS transcription factor ELK4)
- epc1a (enhancer of polycomb 1a)
- foxe1 (forkhead box E1)
- foxh1 (forkhead box H1)
- foxl2l (forkhead box L2-like)
- gon4lb (gon-4 like b)
- LOC100330838 (MADF and BESS domain-containing protein)
- LOC101883779 (uncharacterized LOC101883779)
- LOC556054
- mapk14a (mitogen-activated protein kinase 14a)
- mapk14b (mitogen-activated protein kinase 14b)
- med1 (mediator complex subunit 1)
- med4 (mediator complex subunit 4)
- med6 (mediator complex subunit 6)
- med8 (mediator complex subunit 8)
- mideasa (mitotic deacetylase associated SANT domain protein a)
- mideasb (mitotic deacetylase associated SANT domain protein b)
- nr6a1a (nuclear receptor subfamily 6, group A, member 1a)
- nr6a1b (nuclear receptor subfamily 6, group A, member 1b)
- nup133 (nucleoporin 133)
- prdm13 (PR domain containing 13)
- prmt1 (protein arginine methyltransferase 1)
- prmt2 (protein arginine methyltransferase 2)
- prmt3 (protein arginine methyltransferase 3)
- prmt5 (protein arginine methyltransferase 5)
- prmt6 (protein arginine methyltransferase 6)
- prmt7 (protein arginine methyltransferase 7)
- prmt9 (protein arginine methyltransferase 9)
- rfx1a (regulatory factor X, 1a (influences HLA class II expression))
- rfx1b (regulatory factor X, 1b (influences HLA class II expression))
- rfx2 (regulatory factor X, 2 (influences HLA class II expression))
- rfx3 (regulatory factor X, 3 (influences HLA class II expression))
- rfx4 (regulatory factor X, 4)
- rfx5 (regulatory factor X, 5)
- rfx6 (regulatory factor X, 6)
- rrp8 (ribosomal RNA processing 8)
- satb2 (SATB homeobox 2)
- si:dkey-7e14
- spi2 (Spi-2 proto-oncogene)
- tshz1 (teashirt zinc finger homeobox 1)
- tshz2 (teashirt zinc finger homeobox 2)
- zbtb16b (zinc finger and BTB domain containing 16b)
- zfat (zinc finger and AT hook domain containing)
- znf1001 (zinc finger protein 1001)
